# Stippled calcification proximal humeral epiphyses

Organism: Homo sapiens
Source: Human Phenotype Ontology gene annotations

Genes with this phenotype in their diseases (1):
- GNPAT (glyceronephosphate O-acyltransferase): rhizomelic chondrodysplasia punctata type 2 (OMIM:222765, 1/1)

Identifier: HP:0008838
Synonyms: Speckled calcifications in end part of innermost long bone of upper arm
Parent terms: is a Stippled calcification of the humeral epiphyses
